# proton-transporting two-sector ATPase complex

Organism: Homo sapiens
Source: miEAA, miRPathDB GO Cellular component mature

microRNAs (4):
- hsa-miR-3146
- hsa-miR-5091
- hsa-miR-219b-3p
- hsa-miR-877-3p
